# cd63

Organism: Homo sapiens
Source: Harmonizome dataset GeneRIF Biological Term Annotations
Set type: biological term
Association: gene-biological term associations from literature-supported statements describing functions of genes
Measurement: association by literature curation

CD63 molecule. The protein encoded by this gene is a member of the transmembrane 4 superfamily, also known as the tetraspanin family. Most of these members are cell-surface proteins that are characterized by the presence of four hydrophobic domains. The proteins mediate signal transduction events that play a role in the regulation of cell development, activation, growth and motility. The encoded protein is a cell surface glycoprotein that is known to complex with integrins. It may function as a blood platelet activation marker. Deficiency of this protein is associated with Hermansky-Pudlak syndrome. Also this gene has been associated with tumor progression. Alternative splicing results in multiple transcript variants encoding different protein isoforms. [provided by RefSeq, Apr 2012] (NCBI Entrez Gene Database, 967)

Genes (30):
CD81, PRKCD, PRKCB, PRNP, LAMP1, MAPK14, DUSP2, CD9, ITGAM, ELANE, ENPP3, IL3, RPN2, CAV1, ANXA8, FASLG, TIMP1, CSK, ITGB3, SELP, AMBN, BRAF, CD63, KCNJ1, SRC,
ITGB1, CXCR4, RELA, PTPRA, PI4K2A
